Organism: Homo sapiens
Source: miEAA, NPInter mature

microRNAs (94):
hsa-miR-106a-3p, hsa-miR-1205, hsa-miR-1253, hsa-miR-125a-3p, hsa-miR-1272, hsa-miR-1279, hsa-miR-130a-3p, hsa-miR-1322, hsa-miR-141-3p, hsa-miR-147a, hsa-miR-16-2-3p, hsa-miR-17-3p, hsa-miR-181a-3p, hsa-miR-181b-5p, hsa-miR-181c-3p, hsa-miR-181d-5p, hsa-miR-185-3p, hsa-miR-1913, hsa-miR-195-3p, hsa-miR-197-3p, hsa-miR-204-5p, hsa-miR-20a-3p, hsa-miR-211-5p, hsa-miR-214-3p, hsa-miR-217-5p,
hsa-miR-218-1-3p, hsa-miR-23a-3p, hsa-miR-23b-3p, hsa-miR-23c, hsa-miR-302c-3p, hsa-miR-30c-1-3p, hsa-miR-30c-2-3p, hsa-miR-31-5p, hsa-miR-3122, hsa-miR-3143, hsa-miR-3159, hsa-miR-3192-5p, hsa-miR-320a-3p, hsa-miR-320b, hsa-miR-320c, hsa-miR-320d, hsa-miR-323a-3p, hsa-miR-324-3p, hsa-miR-338-3p, hsa-miR-34b-3p, hsa-miR-371a-3p, hsa-miR-373-3p, hsa-miR-374b-3p, hsa-miR-411-3p, hsa-miR-412-3p,
hsa-miR-425-3p, hsa-miR-4262, hsa-miR-4276, hsa-miR-4306, hsa-miR-4307, hsa-miR-4311, hsa-miR-4320, hsa-miR-4429, hsa-miR-448, hsa-miR-509-3-5p, hsa-miR-509-3p, hsa-miR-541-3p, hsa-miR-543, hsa-miR-544a, hsa-miR-548a-5p, hsa-miR-548b-3p, hsa-miR-548c-3p, hsa-miR-548d-3p, hsa-miR-548h-5p, hsa-miR-548i, hsa-miR-548j-5p, hsa-miR-548k, hsa-miR-548l, hsa-miR-548u, hsa-miR-548w,
hsa-miR-550a-5p, hsa-miR-551b-3p, hsa-miR-559, hsa-miR-562, hsa-miR-580-3p, hsa-miR-590-3p, hsa-miR-636, hsa-miR-644a, hsa-miR-648, hsa-miR-761, hsa-miR-764, hsa-miR-873-5p, hsa-miR-876-3p, hsa-miR-888-3p, hsa-miR-891a-5p, hsa-miR-922, hsa-miR-935, hsa-miR-936, hsa-miR-95-3p

microRNA set: GHITM
